Organism: Homo sapiens
Source: KEA3, PhosphoNetworks.rawKSI library
Content: substrates found on protein microarrays (PhosphoNetworks)

Substrates (19):
- AGER (advanced glycosylation end-product specific receptor)
- PTGER3 (prostaglandin E receptor 3)
- PLCD4 (phospholipase C delta 4)
- JADE2 (jade family PHD finger 2)
- UHMK1 (U2AF homology motif kinase 1)
- BMX (BMX non-receptor tyrosine kinase)
- PBX2 (PBX homeobox 2)
- TOX (thymocyte selection associated high mobility group box)
- DGCR8 (DGCR8 microprocessor complex subunit)
- PDS5A (PDS5 cohesin associated factor A)
- NOC2L (NOC2 like nucleolar associated transcriptional repressor)
- ASAP3 (ArfGAP with SH3 domain, ankyrin repeat and PH domain 3)
- GNA12 (G protein subunit alpha 12)
- ZNF25 (zinc finger protein 25)
- ZFP36L1 (ZFP36 like 1 zinc finger CCCH-type)
- ACAP2 (ArfGAP with coiled-coil, ankyrin repeat and PH domains 2)
- CBL (Cbl proto-oncogene)
- GPBP1L1 (GC-rich promoter binding protein 1 like 1)
- SLC27A2 (solute carrier family 27 member 2)

Kinase: CSNK1A1L (casein kinase 1 alpha 1 like)
